Organism: Mus musculus
Source: miEAA, GO Annotations indirect mature

microRNAs (168):
mmu-miR-338-3p, mmu-miR-141-3p, mmu-miR-466d-5p, mmu-miR-3082-5p, mmu-miR-135a-5p, mmu-miR-129-1-3p, mmu-miR-10b-5p, mmu-miR-692, mmu-miR-2183, mmu-miR-200b-3p, mmu-miR-362-5p, mmu-miR-495-3p, mmu-miR-5101, mmu-miR-24-2-5p, mmu-miR-369-3p, mmu-miR-3087-3p, mmu-miR-452-3p, mmu-miR-434-3p, mmu-miR-324-3p, mmu-miR-148a-3p, mmu-miR-3105-3p, mmu-miR-101b-3p, mmu-miR-758-3p, mmu-miR-425-5p, mmu-miR-497a-5p,
mmu-miR-181c-5p, mmu-miR-106b-5p, mmu-miR-124-3p, mmu-miR-139-5p, mmu-miR-199a-3p, mmu-miR-1306-5p, mmu-miR-466f-5p, mmu-miR-1894-5p, mmu-miR-3102-3p, mmu-miR-675-3p, mmu-miR-195a-5p, mmu-miR-17-5p, mmu-miR-129-5p, mmu-miR-466m-5p, mmu-miR-150-5p, mmu-miR-3084-3p, mmu-miR-466i-5p, mmu-miR-200c-3p, mmu-miR-466j, mmu-miR-3093-5p, mmu-miR-504-5p, mmu-miR-27a-3p, mmu-miR-466q, mmu-miR-466f, mmu-miR-181a-5p,
mmu-miR-323-5p, mmu-miR-466h-5p, mmu-miR-1a-3p, mmu-miR-1896, mmu-miR-222-3p, mmu-miR-665-3p, mmu-miR-155-5p, mmu-miR-31-5p, mmu-miR-5128, mmu-miR-5135, mmu-miR-743b-3p, mmu-miR-466l-5p, mmu-miR-24-3p, mmu-miR-1192, mmu-miR-301b-3p, mmu-miR-126a-5p, mmu-miR-669c-3p, mmu-miR-149-5p, mmu-miR-1912-3p, mmu-miR-326-3p, mmu-miR-206-3p, mmu-miR-3057-5p, mmu-miR-29a-3p, mmu-miR-384-5p, mmu-miR-669e-5p,
mmu-miR-494-3p, mmu-miR-466i-3p, mmu-miR-1199-5p, mmu-miR-431-5p, mmu-miR-298-5p, mmu-miR-27b-3p, mmu-miR-344d-3p, mmu-miR-410-3p, mmu-miR-1897-5p, mmu-miR-362-3p, mmu-miR-30c-5p, mmu-miR-3103-3p, mmu-miR-3064-5p, mmu-miR-3072-3p, mmu-miR-136-5p, mmu-miR-129-2-3p, mmu-miR-501-5p, mmu-miR-377-3p, mmu-miR-23b-3p, mmu-miR-1930-5p, mmu-miR-9-5p, mmu-miR-26a-5p, mmu-miR-325-3p, mmu-miR-335-3p, mmu-miR-340-5p,
mmu-miR-322-5p, mmu-miR-669m-5p, mmu-miR-3471, mmu-miR-30a-5p, mmu-miR-146a-5p, mmu-miR-223-3p, mmu-miR-590-3p, mmu-miR-29c-3p, mmu-miR-7b-5p, mmu-miR-467f, mmu-miR-5127, mmu-miR-3470b, mmu-miR-143-3p, mmu-miR-190a-5p, mmu-miR-124-5p, mmu-miR-466k, mmu-miR-3473c, mmu-miR-743a-3p, mmu-miR-297b-5p, mmu-miR-3102-5p, mmu-miR-3090-3p, mmu-miR-20a-5p, mmu-miR-335-5p, mmu-miR-339-5p, mmu-miR-30b-5p,
mmu-miR-216b-5p, mmu-miR-98-5p, mmu-let-7b-5p, mmu-miR-181b-5p, mmu-miR-1907, mmu-miR-188-5p, mmu-miR-344e-3p, mmu-miR-183-5p, mmu-miR-29b-3p, mmu-miR-34c-5p, mmu-miR-466f-3p, mmu-miR-30d-5p, mmu-miR-706, mmu-miR-297a-5p, mmu-miR-15a-5p, mmu-miR-181d-5p, mmu-miR-344f-5p, mmu-miR-541-5p, mmu-miR-3085-3p, mmu-miR-139-3p, mmu-miR-378b, mmu-miR-374b-5p, mmu-miR-3074-5p, mmu-miR-30e-5p, mmu-miR-297c-5p,
mmu-miR-15b-5p, mmu-miR-216a-5p, mmu-miR-532-3p, mmu-miR-329-3p, mmu-miR-5119, mmu-miR-466n-5p, mmu-miR-330-5p, mmu-miR-10a-5p, mmu-miR-687, mmu-miR-3065-5p, mmu-miR-23a-3p, mmu-miR-34b-5p, mmu-miR-210-3p, mmu-miR-667-3p, mmu-miR-653-5p, mmu-miR-19b-3p, mmu-miR-16-5p, mmu-miR-709

microRNA set: bone development (GO:0060348)
